# transient infantile liver failure

Organism: Mus musculus
Source: Alliance of Genome Resources disease annotations
Evidence codes: IEA electronic annotation

A liver disease that is characterized by elevated liver enzymes, jaundice, vomiting, coagulopathy, and hyperbilirubinemia, and the presence of increased serum lactate and that has material basis in homozygous or compound heterozygous mutation in the TRMU gene, which is involved in mitochondrial protein translation, on chromosome 22q13.

Associated genes (1):
- Trmu (tRNA 5-methylaminomethyl-2-thiouridylate methyltransferase): implicated via orthology, IEA based on TRMU (Hsa)

Identifier: DOID:0080778
Synonyms: ACUTE INFANTILE LIVER FAILURE DUE TO SYNTHESIS DEFECT OF MTDNA-ENCODED PROTEINS; LFIT
Parent terms: is a autosomal recessive disease; is a Acute Liver Failure
